Organism: Homo sapiens
Source: Enrichr library CellMarker Augmented 2021
Set type: marker genes of a cell type
Resource: http://biocc.hrbmu.edu.cn/CellMarker/

Genes (18):
ITGAL, FCGR3A, FCGR3B, ICAM1, CCL2, CD163, CD80, CD68, RETNLB, CD83, CD14, CD86, TFRC, IL1RN, ITGAM, CCL18, FCGR1A, ITGAX

Gene set: Macrophage:Lung
